histidinemia
Homo sapiens, Rat Genome Database disease ontology annotations

A histidine metabolism disease characterized by a deficiency of the enzyme histidase.

Identifier: DOID:0060168
Synonyms: deficiency in histidase; HAL deficiency; HIS DEFICIENCY; Histidase deficiency; histidine ammonia-lyase deficiency; histidinuria
Parent terms: is a histidine metabolism disease
Evidence codes: EXP inferred from experiment; IAGP association of genotype and phenotype

Genes annotated directly (1):
- HAL (histidine ammonia-lyase): EXP from CTD; IAGP from ClinVar; IAGP from OMIM; 4 more
